chilblain lupus
Homo sapiens, GenCC gene-disease validity submissions

Identifier: MONDO:0019557

Shown not to apply (1):
- SAMHD1 (SAM and HD domain containing deoxynucleoside triphosphate triphosphohydrolase 1): disputed evidence (autosomal dominant, Illumina) PMID:19525956 PMID:21204240
